HOXA6
Homo sapiens, Harmonizome dataset Pathway Commons Protein-Protein Interactions

homeobox A6. In vertebrates, the genes encoding the class of transcription factors called homeobox genes are found in clusters named A, B, C, and D on four separate chromosomes. Expression of these proteins is spatially and temporally regulated during embryonic development. This gene is part of the A cluster on chromosome 7 and encodes a DNA-binding transcription factor which may regulate gene expression, morphogenesis, and differentiation. [provided by RefSeq, Jul 2008] (NCBI Entrez Gene Database, 3203)

Link: http://www.ncbi.nlm.nih.gov/gene/3203
Set type: interacting protein
Association: protein-protein associations from low-throughput or high-throughput protein-protein interaction data
Measurement: association by data aggregation

Genes (1):
UBC
